Organism: Mus musculus
Source: Mouse Genome Informatics, Mammalian Phenotype annotations of single-gene genotypes

Genes whose perturbation gives this phenotype (14):
- Cyp4v3 (cytochrome P450, family 4, subfamily v, polypeptide 3): Cyp4v3<em1Xsu>/Cyp4v3<em1Xsu> PMID:35230417
- Tlr2 (toll-like receptor 2): Tlr2<tm1Aki>/Tlr2<tm1Aki> PMID:17355971
- Nap1l1 (nucleosome assembly protein 1-like 1): Nap1l1<em1Jwji>/Nap1l1<em1Jwji> PMID:29490266
- H3c2 (H3 clustered histone 2): H3c2<tm1Mak>/H3c2<+> PMID:32142668
- Ndrg2 (N-myc downstream regulated gene 2): Ndrg2<tm1.1Hori>/Ndrg2<tm1.1Hori> PMID:24697507
- Lgi4 (leucine-rich repeat LGI family, member 4): Lgi4<tm1Sjm>/Lgi4<tm1Sjm> PMID:21068328
- Clcn2 (chloride channel, voltage-sensitive 2): Clcn2<tm1Tjj>/Clcn2<tm1Tjj> PMID:24647135
- Yap1 (yes-associated protein 1): Yap1<tm1.1Hmc>/Yap1<+> PMID:32801350
- Mlc1 (megalencephalic leukoencephalopathy with subcortical cysts 1 homolog (human)): Mlc1<tm1.2Nune>/Mlc1<tm1.2Nune> PMID:24647135
- Tlr4 (toll-like receptor 4): Tlr4<lps-del>/Tlr4<lps-del> PMID:15809417
- Hepacam (hepatocyte cell adhesion molecule): Hepacam<tm1.2Tjj>/Hepacam<tm1.2Tjj> PMID:24647135; Hepacam<tm1.1Tjj>/Hepacam<tm1.1Tjj> PMID:24647135
- Ccr5 (C-C motif chemokine receptor 5): Ccr5<tm1Kuz>/Ccr5<tm1Kuz> PMID:19729478
- Aqp4 (aquaporin 4): Aqp4<tm1.1Tsna>/Aqp4<tm1.1Tsna> PMID:19428702
- Cacna2d2 (calcium channel, voltage-dependent, alpha 2/delta subunit 2): Cacna2d2<du>/Cacna2d2<du> PMID:4177347

Further genes annotated to more specific terms (87):
- Parp1 (poly (ADP-ribose) polymerase family, member 1)
- Pycr2 (pyrroline-5-carboxylate reductase family, member 2)
- Ppt1 (palmitoyl-protein thioesterase 1)
- Pla2g6 (phospholipase A2, group VI)
- Itga7 (integrin alpha 7)
- Pmp22 (peripheral myelin protein 22)
- Cd36 (CD36 molecule)
- Grn (granulin)
- S1pr5 (sphingosine-1-phosphate receptor 5)
- Plat (plasminogen activator, tissue)
- Tubb4a (tubulin, beta 4A class IVA)
- Ccr2 (C-C motif chemokine receptor 2)
- Kif14 (kinesin family member 14)
- Egr1 (early growth response 1)
- Ifnb1 (interferon beta 1, fibroblast)
- Cln3 (CLN3 lysosomal/endosomal transmembrane protein, battenin)
- C9orf72 (C9orf72, member of C9orf72-SMCR8 complex)
- Ptgdr (prostaglandin D receptor)
- Prcd (photoreceptor disc component)
- Stip1 (stress-induced phosphoprotein 1)
- Cd200 (CD200 molecule)
- Kcnk13 (potassium channel, subfamily K, member 13)
- Ptger2 (prostaglandin E receptor 2 (subtype EP2))
- Galc (galactosylceramidase)
- Il6 (interleukin 6)
- Anxa7 (annexin A7)
- Pcare (photoreceptor cilium actin regulator)
- Egr2 (early growth response 2)
- Apoe (apolipoprotein E)
- Nfasc (neurofascin)
- Lyn (Lyn proto-oncogene, Src family tyrosine kinase)
- Clcn3 (chloride channel, voltage-sensitive 3)
- Vps54 (VPS54 GARP complex subunit)
- Fzd4 (frizzled class receptor 4)
- Sarm1 (sterile alpha and HEAT/Armadillo motif containing 1)
- Dhtkd1 (dehydrogenase E1 and transketolase domain containing 1)
- Gpr101 (G protein-coupled receptor 101)
- Rhbdf2 (rhomboid 5 homolog 2)
- Plg (plasminogen)
- Man2c1 (mannosidase, alpha, class 2C, member 1)
- Ccl3 (C-C motif chemokine ligand 3)
- Npc1 (NPC intracellular cholesterol transporter 1)
- Il1r1 (interleukin 1 receptor, type I)
- Eif2b5 (eukaryotic translation initiation factor 2B, subunit 5 epsilon)
- Cx3cr1 (C-X3-C motif chemokine receptor 1)
- Psap (prosaposin)
- Pten (phosphatase and tensin homolog)
- Susd4 (sushi domain containing 4)
- Drd2 (dopamine receptor D2)
- Neil3 (nei like 3 (E. coli))
- Trem2 (triggering receptor expressed on myeloid cells 2)
- Atm (ataxia telangiectasia mutated)
- Htt (huntingtin)
- Tnfaip3 (tumor necrosis factor, alpha-induced protein 3)
- Sox10 (SRY (sex determining region Y)-box 10)
- Tnfrsf21 (tumor necrosis factor receptor superfamily, member 21)
- Ptpn6 (protein tyrosine phosphatase, non-receptor type 6)
- Dock10 (dedicator of cytokinesis 10)
- Ss18l1 (SS18, nBAF chromatin remodeling complex subunit like 1)
- Tenm4 (teneurin transmembrane protein 4)
- Grm3 (glutamate receptor, metabotropic 3)
- Rsph9 (radial spoke head 9 homolog (Chlamydomonas))
- Matr3 (matrin 3)
- Prph2 (peripherin 2)
- Gfap (glial fibrillary acidic protein)
- Gpr37l1 (G protein-coupled receptor 37-like 1)
- Ticam1 (TIR domain containing adaptor molecule 1)
- Acsl6 (acyl-CoA synthetase long-chain family member 6)
- Gjc2 (gap junction protein, gamma 2)
- Cp (ceruloplasmin)
- Megf10 (multiple EGF-like-domains 10)
- Nr1h2 (nuclear receptor subfamily 1, group H, member 2)
- Hivep2 (human immunodeficiency virus type I enhancer binding protein 2)
- Lep (leptin)
- Plp1 (proteolipid protein (myelin) 1)
- Adcyap1 (adenylate cyclase activating polypeptide 1)
- Chst14 (carbohydrate sulfotransferase 14)
- Mpz (myelin protein zero)
- Mirc40
- Ccl2 (C-C motif chemokine ligand 2)
- Phyh (phytanoyl-CoA hydroxylase)
- Mfsd2a (MFSD2 lysolipid transporter A, lysophospholipid)
- Myd88 (myeloid differentiation primary response gene 88)
- Idua (iduronidase, alpha-L)
- Dock3 (dedicator of cyto-kinesis 3)
- Cntf (ciliary neurotrophic factor)
- Fam76b (family with sequence similarity 76, member B)

Phenotype: abnormal glial cell physiology
any functional anomaly of non-neuronal cells of the central nervous system that form the myelin insulation of nervous pathways, guide neuronal migration during development, and exchange metabolites with neurons
Identifier: MP:0003690
Synonyms: abnormal glial cell function; abnormal neuroglia physiology
Parent terms: is a abnormal nervous system physiology; is a abnormal cell physiology
Child terms with annotated genes: abnormal microglial cell physiology (62); abnormal astrocyte physiology (23); abnormal oligodendrocyte physiology (16); abnormal glial cell apoptosis (7); abnormal Schwann cell physiology (7)
